# neuropeptide receptor binding

Organism: Macaca mulatta
Source: Gene Ontology annotations
Aspect: molecular function
Evidence codes: IBA biological aspect of ancestor; IEA electronic annotation

Binding to a neuropeptide receptor.

Genes annotated directly (2):
- NPPA (natriuretic peptide A): enables, IEA
- NTS (neurotensin): enables, IBA; IEA

Further genes annotated to more specific terms (28):
HCRT, MRAP, APELA, GHRH, VIP, NMB, PMCH, A0A5F7ZV16, EDN2, TAC1, A0A5F7ZY49, KISS1, QRFP, ASIP, AGRP, APLN, NPY, PPY, PYY, NMU, GNAO1, CRH, UCN, EDN3, UCN2,
PRLH, CCKBR, EDN1

Identifier: GO:0071855
Parent terms: is a G protein-coupled receptor binding
Child terms with annotated genes: apelin receptor binding (2); bombesin receptor binding (4); cholecystokinin receptor binding (1); growth hormone-releasing hormone receptor binding (1); kisspeptin receptor binding (1); melanin-concentrating hormone receptor binding (1); melanocortin receptor binding (3); neurokinin receptor binding (1); neuropeptide Y receptor binding (3); orexigenic neuropeptide QRFP receptor binding (1); prolactin-releasing peptide receptor binding (1); vasoactive intestinal polypeptide receptor binding (2); orexin receptor binding (1); neuromedin U receptor binding (1); corticotropin-releasing hormone receptor binding (5)
